Organism: Rattus norvegicus
Source: Reactome, Enrichment Map gene sets
Note: members projected from human orthologs

Genes (16):
Gusb, Cemip, Hyal1, Has2, Hyal5, Has1, Chp1, Abcc5, Hyal4, Has3, Cd44, Slc9a1, Hyal3, Hyal2, Hexa, Hexb

Pathway: Hyaluronan metabolism
Identifier: 10186133
